Transcription factor: ZNF611 (zinc finger protein 611)
Species: Homo sapiens
Database: ChEA3 tissue library, lymphatic
Content: genes co-expressed with the factor in samples of this tissue

Co-expressed genes (300):
RP3-449O17.1 NSUN3 ZNF891 SPECC1L-ADORA2A ZNF699 TANGO2 INO80D LCN15 TMEM161B RP11-515E23.1 TET3 PALB2 ZNF549 PUS7L HTN1 ZNF19 BCLAF3 ZNF552 ZNF470 FBXW11 TPH2 SPDYE6 ZNF675 GUSBP2 LMTK2
RIC1 ERCC6L2 RP11-453N18.1 TMED7-TICAM2 EFCAB3 C1orf167 TMEM213 TMEM212 CTD-2207L17.1 CCDC30 XYLT1 CH17-64J14.4 RNASEL TNFRSF10A GAPVD1 RP11-175P13.3 RP1-76C18.1 TRMT44 AVL9 KIAA2012 ZNF850 RP11-10O17.1 RP11-291L22.9 RP11-497H16.7 LRRC37A3
STK4 MSS51 ZNF43 RP11-124L9.6 PDP2 LCLAT1 DLEU1 ZNF765 ARHGAP11B EYS SMG1 KIF3A PIGB ZNF808 EFCAB6 COL9A1 RSKR ATP8A2P2 AC018755.18 RP11-124L9.2 CAMK1D HMBOX1 ZNF788P NXPE3 NXNL2
MRPL37P1 ERCC4 YLPM1 ZNF197 GSTCD NIFKP4 LIMD1 SCLY GCC2 GUSBP9 ZNF701 KREMEN1 ZNF716 ZNF624 DISC1 AKAP13 GANC IFT38 FAM168A ZNF445 NARS2 TAC4 UNC80 RP11-124D2.7 JRK
PIKFYVE CARD14 HRH4 NCBP3 RBM12B ADGRE1 USP3 RP11-290L1.4 HLA-L LLNLF-173C4.1 PIGHP1 TAGLN2P1 DOCK8-AS1 OR7D2 ZNF322 DNAJC27 ANKRD44 CCDC74BP1 SMG1P1 OGFOD2 XXBAC-BCX360G3.2 XXBAC-BPG554J19.2 WTIP RPL7P32 NPM1P33
TRIM72 ERVFRD-3 VN1R2 PLPPR3 SYN3 RP11-177C12.1 FOXK1 ANKRD20A3P RPL23AP7 KNOP1 BPI RPL5P4 TCEA1P4 DNAL1 MTO1 BRWD3 SMG1P4 LCOR ZNF652 HSD17B1 GPATCH2L AC025335.1 SUZ12P1 RP11-345P4.6 KRT8P48
AC006014.8 SLC9A7 PGPEP1L ZNF518B BRD7P4 RAB1C G6PC2 GPR141 RP11-33B1.1 CTD-2311M21.2 FOXN3 MTND5P24 GPN2 WIZP1 PLEKHA3P1 GDPD1 ZNF519 ZNF383 TIMM23B AC005488.11 XXBAC-BPG541D20.6 RP4-778K6.1 LINC01347 MCEMP1 HNRNPA3P4
GTF2IP7 RP11-488C13.1 RP11-39C10.1 LRRC37B RP11-252A24.2 SPDYE1 STX17 RELCH SMIM1 ZNF471 PIK3CG MXRA5Y RP11-104G3.7 LRIG2 RP11-438L7.3 TUBGCP3 CYP4F22 NUDT3 ZC3H6 SLC26A8 RP11-211G3.2 LILRA2 RLIMP2 PDPK1 ESYT3
APOBEC3F PIGL ZNF814 ZNF154 LIPN MTERF1 SPPL2A ANKRD36C SPDYE5 POU2F1 MAP3K2 DYRK2 SRP54-AS1 SMG1P7 ABCB9 HAUS5 TPMTP1 TULP4 ZNF286B ZNF543 TMEM169 SMG1P2 AL078584.1 GS1-124K5.12 DPY19L2P2
AGO2 RFX5 RP11-1023L17.1 ARL17B SYS1-DBNDD2 FSIP2 ARB2A RP11-574K11.31 GTF2IP12 CDSN SPEF2 IGLV1-36 ERN2 AC007229.3 RP11-646I6.3 SCIMP SHISA9 RASGRP4 LRRC8B ARK2N EDRF1 MMP25 ZNF816 DOK7 ORC4
NBPF3 TAF1 ZSCAN22 TTN RP11-308D16.2 ACBD7 DET1 PMS2P7 AMZ1 TYW1B ACOT11 ZNF141 EFR3B MTF1 ANKRD33B FAABTP ZNF736 CROCCP3 LONP2 ANKRD34A WDR20 ZNF417 ZNF493 BIRC6 AGBL3
SHISAL2A ALG10 LRCH3 ZNF345 LRRC37A17P NUS1P1 LATS1 NUTM2B ROCK1 TRIM17 HYCC2 STXBP5 ZNF626 GAN GSTO2 CCDC200 RP11-551L14.4 ZNF813 SLC49A4 RP11-58E21.1 METTL17 SCLT1 IL9RP3 RP11-93O17.2 ANKFY1
